Organism: Arabidopsis thaliana
Source: Gene Ontology annotations
Aspect: biological process
Evidence codes: IMP mutant phenotype

Genes annotated directly (2):
- ABI4 (Integrase-type DNA-binding superfamily protein): acts upstream of or within, IMP PMID:12662310
- nMAT1 (Intron maturase, type II family protein): involved in, IMP PMID:16621844

GO term: regulation of triglyceride catabolic process
Any process that modulates the frequency, rate, or extent of the chemical reactions and pathways resulting in the breakdown of triglyceride.
Identifier: GO:0010896
Synonyms: regulation of triacylglycerol catabolic process
Parent terms: is a regulation of lipid catabolic process; is a regulation of triglyceride metabolic process
Regulates: regulates triglyceride catabolic process
